# ML398

Organism: Homo sapiens
Source: Probes & Drugs

Targets (5):
- CYP3A4 (cytochrome P450 family 3 subfamily A member 4): biochemical pActivity 4.81
- CYP2D6 (cytochrome P450 family 2 subfamily D member 6 (gene/pseudogene)): biochemical pActivity 4.92
- DRD4 (dopamine receptor D4): antagonist; biochemical pActivity 7.44
- CYP1A2 (cytochrome P450 family 1 subfamily A member 2): biochemical pActivity 4.88
- CYP2C9 (cytochrome P450 family 2 subfamily C member 9): biochemical pActivity 5.32
